# nci-h322 cell

Organism: Homo sapiens
Source: Harmonizome dataset TISSUES Text-mining Tissue Protein Expression Evidence Scores
Set type: tissue
Association: protein-tissue associations from automated text-mining of biomedical literature
Measurement: association by text-mining

Non-small cell lung cancer cell line. (BRENDA Tissue and Enzyme Source Ontology, BTO_0003007)

Genes (39):
- TMSB15A (thymosin beta 15A)
- SLPI (secretory leukocyte peptidase inhibitor)
- CYP1A1 (cytochrome P450 family 1 subfamily A member 1)
- PI3 (peptidase inhibitor 3)
- CYP2B6 (cytochrome P450 family 2 subfamily B member 6)
- CYP1B1 (cytochrome P450 family 1 subfamily B member 1)
- KCNJ3 (potassium inwardly rectifying channel subfamily J member 3)
- SULT1A4 (sulfotransferase family 1A member 4)
- KCNJ12 (potassium inwardly rectifying channel subfamily J member 12)
- CREB1 (cAMP responsive element binding protein 1)
- EN1 (engrailed homeobox 1)
- SULT1A1 (sulfotransferase family 1A member 1)
- CRYZ (crystallin zeta)
- EGFR (epidermal growth factor receptor)
- CYB5A (cytochrome b5 type A)
- UGT1A3 (UDP glucuronosyltransferase family 1 member A3)
- UGT1A7 (UDP glucuronosyltransferase family 1 member A7)
- TP53 (tumor protein p53)
- UGT1A10 (UDP glucuronosyltransferase family 1 member A10)
- UGT1A5 (UDP glucuronosyltransferase family 1 member A5)
- UGT1A8 (UDP glucuronosyltransferase family 1 member A8)
- UGT1A4 (UDP glucuronosyltransferase family 1 member A4)
- RARA (retinoic acid receptor alpha)
- UGT1A9 (UDP glucuronosyltransferase family 1 member A9)
- CTNNB1 (catenin beta 1)
- ERBB4 (erb-b2 receptor tyrosine kinase 4)
- HBEGF (heparin binding EGF like growth factor)
- GSTA3 (glutathione S-transferase alpha 3)
- GSTA4 (glutathione S-transferase alpha 4)
- GSTA2 (glutathione S-transferase alpha 2)
- GSTA1 (glutathione S-transferase alpha 1)
- UGT1A1 (UDP glucuronosyltransferase family 1 member A1)
- ERBB3 (erb-b2 receptor tyrosine kinase 3)
- HTR3A (5-hydroxytryptamine receptor 3A)
- EIF2AK3 (eukaryotic translation initiation factor 2 alpha kinase 3)
- MMP7 (matrix metallopeptidase 7)
- LOX (lysyl oxidase)
- TOP1 (DNA topoisomerase I)
- AKR1B1 (aldo-keto reductase family 1 member B)
